Organism: Homo sapiens
Source: Harmonizome dataset GAD Gene-Disease Associations
Set type: disease
Association: gene-disease associations curated from genetic association studies
Measurement: genetic association by data aggregation from genome-wide association and other genetic association studies

Genes (186):
CSF1, CD14, VEGFB, ESR2, CRHR1, ANGPT2, MMP13, PROC, CXCL8, NOD2, SELP, CSF3, MMP12, HLA-E, IRS1, VEGFC, TLR9, MMP19, IGF2R, PDGFC, FLT1, PDGFB, IL2RA, EDN1, THBD,
MMP3, TNFRSF1A, COL4A2, DLAT, MTHFR, IL13RA2, TLR5, MMP11, LPA, F7, HPGD, ACE, THBS1, PTGER2, HLA-G, FGF2, IL3RA, CCL2, IL9, LEP, IL3, MMP15, VEGFD, IL2, F2,
PTGER3, IL5RA, APOA1, PAFAH1B1, COL1A2, MMP16, FN1, TBXAS1, FGB, TIMP1, APOC3, PLAT, IL1RN, AGT, NPR1, PPARG, F13A1, FGF4, ANG, TNF, PTGER4, TNR, DEFA5, MMP9, LIPC,
PLAUR, PPARA, APOB, IFNGR2, PTGS1, TLR1, PROS1, IGF1R, IL1B, COL4A4, DEFB1, CRHR2, TLR6, PECAM1, LTA, IL12A, THBS4, IFNGR1, TLR2, IL12B, F13B, IL12RB1, MMP14, HTR2A, IL10,
APOE, TLR3, SOD3, PTGER1, OXTR, AGTR1, SELE, IL5, PTGS2, CSF2, GNB3, COL4A5, IL6, IL1A, IGF2, LTF, SERPINE1, VEGFA, ITGB3, COL4A1, HSPG2, COL1A1, GJB2, LPL, TNFRSF1B,
VWF, F12, MBL2, COL4A3, IL4R, MMP17, IL4, IL10RA, FABP2, MIF, PON1, CETP, NOS3, IL1R1, IL9R, NOS2, GJA4, TIMP2, NFKB1, MMP10, SPARC, NPY, LYZ, IL18, REN,
CD55, PIGF, AQP2, THPO, MMP2, SERPINC1, GP1BA, TLR4, VCAN, MMP8, MMP7, MMP1, TAP1, PGF, FLT4, F5, IL6R, NPPA, COL4A6, IGF1, ELN, ADRB2, FGF1, COL5A2, IL1RAPL1,
CXCR2, MGP, IL12RB2, COL3A1, ESR1, IL18BP, F3, COL5A1, PLAU, IL1R2, TGFB1

Gene list: chorioamnionitis; fetal membranes, premature rupture; infection of amniotic sac and membranes; obstetric labor, premature; pre-eclampsia; premature birth
disease cluster belonging to disease group reproduction (Genetic Association Database)
